Erythroblasts, Intestine
Homo sapiens, ScType database

Tissue: Intestine

Expressed markers (15):
- AHSP (alpha hemoglobin stabilizing protein)
- ALAS2 (5'-aminolevulinate synthase 2)
- GYPA (glycophorin A (MNS blood group))
- HBA1 (hemoglobin subunit alpha 1)
- HBA2 (hemoglobin subunit alpha 2)
- HBB (hemoglobin subunit beta)
- HBG1 (hemoglobin subunit gamma 1)
- HBG2 (hemoglobin subunit gamma 2)
- HBM (hemoglobin subunit mu)
- HBZ (hemoglobin subunit zeta)
- HEMGN (hemogen)
- MIR144 (microRNA 144)
- MYL4 (myosin light chain 4)
- SLC4A1 (solute carrier family 4 member 1 (Diego blood group))
- SPTA1 (spectrin alpha, erythrocytic 1)
